# MP_DECREASED_MALE_MATING_FREQUENCY

Organism: Mus musculus
Source: MSigDB 2026.2.Mm, Mammalian Phenotype Ontology

males do not as frequently initiate sexual behavior (as scored by the presence of copulation plugs in rodents, not due to infertility)

Members (20):
- Arid5b (AT-rich interaction domain 5B)
- Braf (B-Raf proto-oncogene, serine/threonine kinase)
- Csf1 (colony stimulating factor 1 (macrophage))
- Cyp19a1 (cytochrome P450, family 19, subfamily a, polypeptide 1)
- Ddo (D-aspartate oxidase)
- Esr1 (estrogen receptor 1 (alpha))
- Grin1 (glutamate receptor, ionotropic, NMDA1 (zeta 1))
- Kiss1r (KISS1 receptor)
- Lepr (leptin receptor)
- Lin28a (lin-28 homolog A)
- Nhlh2 (nescient helix loop helix 2)
- Nkx3-1 (NK3 homeobox 1)
- Nos1 (nitric oxide synthase 1, neuronal)
- Npepps (aminopeptidase puromycin sensitive)
- Safb (scaffold attachment factor B)
- Slc12a2 (solute carrier family 12, member 2)
- Sp4 (trans-acting transcription factor 4)
- Sptbn4 (spectrin beta, non-erythrocytic 4)
- Strbp (spermatid perinuclear RNA binding protein)
- Trp73 (transformation related protein 73)

Exact source: MP:0001380
